Relations of Homo sapiens NKAPD1 in MSigDB transcription factor motif sets, through Pathway Commons

NKAPD1 has its expression controlled by AHR; ELK1; ETS1; ETS2; FOXA1; JUN; MAX; MYC; RREB1; STAT4; STAT6; TEAD1.